Disease: extrahepatic bile duct carcinoma
Species: Rattus norvegicus
Database: Alliance of Genome Resources disease annotations
Description: A cholangiocarcinoma that arises from the extrahepatic bile ducts.
Identifier: DOID:4682
Synonyms: carcinoma of extrahepatic bile duct; extrahepatic bile duct cancer
Parent terms: is a cholangiocarcinoma
Child terms with annotated genes: extrahepatic bile duct adenocarcinoma (4)
Evidence codes: IEA electronic annotation

Associated genes (1):
- Xpo1 (exportin 1): marker via orthology, IEA based on XPO1 (Hsa)

Further genes annotated to more specific terms (4):
Slc7a5, Rac1, Bap1, Pbrm1
